APOA2 (Homo sapiens): relations recorded in MSigDB transcription factor motif sets

APOA2 has its expression controlled by FOXF2; FOXO1; FOXO4; NF1; SREBF1; TCF3.